hemolytic-uremic syndrome
Danio rerio, Alliance of Genome Resources disease annotations

A kidney disease that is characterized by hemolytic anemia, thrombocytopenia, and renal failure caused by platelet thrombi in the microcirculation of the kidney and other organs.

Identifier: DOID:12554
Synonyms: Gasser's syndrome; Gasser syndrome; haemolytic-uraemic syndrome; typical hemolytic uremic syndrome
Parent terms: is a syndrome; is a uremia; is a hemolytic anemia; is a Thrombotic Microangiopathies
Child terms with annotated genes: atypical hemolytic-uremic syndrome (18)
Evidence codes: IEA electronic annotation

Associated genes (19):
- hbl2 (hexose-binding lectin 2): implicated via orthology, IEA based on MBL2 (Hsa)
- cfhl1 (complement factor H like 1): implicated via orthology, IEA based on CFH (Hsa), Cfh (Mmu)
- hbl4 (hexose-binding lectin 4): implicated via orthology, IEA based on MBL2 (Hsa)
- mbl2 (mannose binding lectin 2): implicated via orthology, IEA based on MBL2 (Hsa)
- im:7151449 (im:7151449): implicated via orthology, IEA based on CD46 (Hsa)
- c1galt1c1 (C1GALT1 specific chaperone 1): implicated via orthology, IEA based on C1GALT1C1 (Hsa)
- f2 (coagulation factor II, thrombin): marker via orthology, IEA based on F2 (Hsa)
- ccl38.1 (chemokine (C-C motif) ligand 38, duplicate 1): marker via orthology, IEA based on Ccl2 (Rno)
- hbl1 (hexose-binding lectin 1): implicated via orthology, IEA based on MBL2 (Hsa)
- cd36 (CD36 molecule (CD36 blood group)): implicated via orthology, IEA based on CD36 (Hsa)
- cfh (complement factor H): implicated via orthology, IEA based on CFH (Hsa), Cfh (Mmu)
- plat (plasminogen activator, tissue): marker via orthology, IEA based on PLAT (Hsa)
- ccl35.2 (chemokine (C-C motif) ligand 35, duplicate 2): marker via orthology, IEA based on Ccl2 (Rno)
- pla2g7 (phospholipase A2, group VII (platelet-activating factor acetylhydrolase, plasma)): implicated via orthology, IEA based on PLA2G7 (Hsa)
- ccl38.6 (chemokine (C-C motif) ligand 38, duplicate 6): marker via orthology, IEA based on Ccl2 (Rno)
- hp (haptoglobin): marker via orthology, IEA based on HP (Hsa)
- il1rl1 (interleukin 1 receptor-like 1): marker via orthology, IEA based on IL1RL1 (Hsa)
- cfhl2 (complement factor H like 2): implicated via orthology, IEA based on CFH (Hsa), Cfh (Mmu)
- il1fma (interleukin-1 family member A): marker via orthology, IEA based on IL1RN (Hsa)

Further genes annotated to more specific terms (14):
- c3a.6 (complement C3a, tandem duplicate 6)
- cfi (complement factor I)
- c3b.1 (complement C3b, tandem duplicate 1)
- c3a.2 (complement C3a, tandem duplicate 2)
- bfb (complement component bfb)
- c3b.2 (complement C3b, tandem duplicate 2)
- cfbl (complement factor b, like)
- c3a.1 (complement C3a, tandem duplicate 1)
- c3a.4 (complement C3a, tandem duplicate 4)
- cfb (complement factor B)
- cfhl5 (complement factor H like 5)
- thbd (thrombomodulin)
- adamts13 (ADAM metallopeptidase with thrombospondin type 1 motif, 13)
- c3a.3 (complement C3a, tandem duplicate 3)
